Organism: Homo sapiens
Source: miEAA, miRBase Seed family mature

microRNAs (1):
- hsa-miR-2117

microRNA set: GUUCUCU
